Organism: Homo sapiens
Source: DGIdb

Targets (6):
- HDAC1 (histone deacetylase 1): inhibitor; GuideToPharmacology
- HDAC11 (histone deacetylase 11): inhibitor; GuideToPharmacology
- HDAC5 (histone deacetylase 5): inhibitor; GuideToPharmacology
- HDAC6 (histone deacetylase 6): inhibitor; GuideToPharmacology
- HDAC7 (histone deacetylase 7): inhibitor; GuideToPharmacology
- HDAC8 (histone deacetylase 8): inhibitor; GuideToPharmacology

Compound: SS-208
